# CLUL1

Organism: Homo sapiens
Source: miEAA, NPInter mature

microRNAs (40):
hsa-miR-181d-5p, hsa-miR-363-3p, hsa-miR-302b-3p, hsa-miR-137-3p, hsa-miR-30e-3p, hsa-miR-892a, hsa-miR-579-3p, hsa-miR-138-1-3p, hsa-miR-181c-3p, hsa-miR-545-3p, hsa-miR-4272, hsa-miR-205-3p, hsa-miR-2276-3p, hsa-miR-376b-3p, hsa-miR-30c-1-3p, hsa-miR-633, hsa-miR-32-3p, hsa-miR-25-3p, hsa-miR-367-3p, hsa-miR-491-3p, hsa-miR-1976, hsa-miR-496, hsa-miR-16-1-3p, hsa-miR-888-3p, hsa-miR-181a-3p,
hsa-miR-181b-5p, hsa-miR-92a-1-5p, hsa-miR-223-3p, hsa-miR-1278, hsa-miR-92b-3p, hsa-miR-302c-3p, hsa-miR-302d-3p, hsa-miR-30d-3p, hsa-miR-1911-3p, hsa-miR-4262, hsa-miR-891b, hsa-miR-376a-3p, hsa-miR-421, hsa-miR-30b-3p, hsa-miR-30a-3p
